L-leucine binding
Dictyostelium discoideum, Gene Ontology annotations

Binding to L-leucine, 2-amino-4-methylpentanoic acid.

Identifier: GO:0070728
Parent terms: is a amino acid binding; is a carboxylic acid binding; is a cation binding
Aspect: molecular function
Evidence codes: IBA biological aspect of ancestor

Genes annotated directly (1):
- DDB_G0279427 (sestrin-like protein): enables, IBA
